short-chain fatty acid metabolic process
Saccharomyces cerevisiae S288C, Gene Ontology annotations

The chemical reactions and pathways involving a short-chain fatty acid. A short-chain fatty acid has an aliphatic tail containing fewer than 6 carbons.

Identifier: GO:0046459
Synonyms: short-chain fatty acid metabolism
Parent terms: is a fatty acid metabolic process
Child terms with annotated genes: propionate metabolic process (3); short-chain fatty acid catabolic process (3)
Aspect: biological process
Evidence codes: IMP mutant phenotype

Genes annotated directly (2):
- HST3 (NAD-dependent histone deacetylase HST3): involved in, IMP PMID:12618394
- HST4 (NAD-dependent histone deacetylase HST4): involved in, IMP PMID:12618394

Further genes annotated to more specific terms (3):
- CIT3 (citrate (Si)-synthase CIT3)
- PDH1 (putative 2-methylcitrate dehydratase)
- ICL2 (methylisocitrate lyase ICL2)
